Organism: Homo sapiens
Source: Harmonizome dataset DisGeNET Gene-Disease Associations
Set type: disease
Association: gene-disease associations curated from genetic association studies
Measurement: genetic association by data aggregation from genome-wide association and other genetic association studies

Genes (144):
- SHCBP1 (SHC binding and spindle associated 1)
- PI3 (peptidase inhibitor 3)
- MMP9 (matrix metallopeptidase 9)
- IL18 (interleukin 18)
- SMR3A (submaxillary gland androgen regulated protein 3A)
- AHSG (alpha 2-HS glycoprotein)
- TSC1 (TSC complex subunit 1)
- VEGFA (vascular endothelial growth factor A)
- CDCA5 (cell division cycle associated 5)
- KRT6A (keratin 6A)
- ECE1 (endothelin converting enzyme 1)
- HMGB1 (high mobility group box 1)
- PADI4 (peptidyl arginine deiminase 4)
- NOS2 (nitric oxide synthase 2)
- CRP (C-reactive protein)
- ISG20 (interferon stimulated exonuclease gene 20)
- GFI1 (growth factor independent 1 transcriptional repressor)
- RELA (RELA proto-oncogene, NF-kB subunit)
- TGM2 (transglutaminase 2)
- S100A2 (S100 calcium binding protein A2)
- TIMP1 (TIMP metallopeptidase inhibitor 1)
- COL3A1 (collagen type III alpha 1 chain)
- HIF1A (hypoxia inducible factor 1 subunit alpha)
- TGFB1 (transforming growth factor beta 1)
- PTHLH (parathyroid hormone like hormone)
- KRT19 (keratin 19)
- ANXA1 (annexin A1)
- CTSC (cathepsin C)
- IL17A (interleukin 17A)
- KLHDC2 (kelch domain containing 2)
- TNFSF11 (TNF superfamily member 11)
- CD40LG (CD40 ligand)
- PAM (peptidylglycine alpha-amidating monooxygenase)
- NCF4 (neutrophil cytosolic factor 4)
- TLR2 (toll like receptor 2)
- NCF1 (neutrophil cytosolic factor 1)
- S100A9 (S100 calcium binding protein A9)
- VDR (vitamin D receptor)
- IL10 (interleukin 10)
- IL11 (interleukin 11)
- NLRP3 (NLR family pyrin domain containing 3)
- JMJD6 (jumonji domain containing 6, arginine demethylase and lysine hydroxylase)
- USB1 (U6 snRNA biogenesis phosphodiesterase 1)
- PDLIM7 (PDZ and LIM domain 7)
- ELANE (elastase, neutrophil expressed)
- MMP13 (matrix metallopeptidase 13)
- TRB (T cell receptor beta locus)
- LPO (lactoperoxidase)
- ALMS1 (ALMS1 centrosome and basal body associated protein)
- SRP54 (signal recognition particle 54)
- DEFB4B (defensin beta 4B)
- IL1RN (interleukin 1 receptor antagonist)
- CCL3 (C-C motif chemokine ligand 3)
- LOC101060233
- IL13 (interleukin 13)
- HSPA14 (heat shock protein family A (Hsp70) member 14)
- ADAM17 (ADAM metallopeptidase domain 17)
- IL1B (interleukin 1 beta)
- APOBEC3C (apolipoprotein B mRNA editing enzyme catalytic subunit 3C)
- IL2RA (interleukin 2 receptor subunit alpha)
- FOLR1 (folate receptor alpha)
- HTRA1 (HtrA serine peptidase 1)
- ITGAM (integrin subunit alpha M)
- IL17F (interleukin 17F)
- SYT1 (synaptotagmin 1)
- PADI2 (peptidyl arginine deiminase 2)
- SELE (selectin E)
- OCRL (OCRL inositol polyphosphate-5-phosphatase)
- RETN (resistin)
- PF4 (platelet factor 4)
- GCHFR (GTP cyclohydrolase I feedback regulator)
- MT-CO2 (mitochondrially encoded cytochrome c oxidase II)
- IL6 (interleukin 6)
- IL12A (interleukin 12A)
- DEFB4A (defensin beta 4A)
- LOC105375355
- ITGAL (integrin subunit alpha L)
- CBS (cystathionine beta-synthase)
- BMS1 (BMS1 ribosome biogenesis factor)
- SLC6A19 (solute carrier family 6 member 19)
- IFNG (interferon gamma)
- FOXP3 (forkhead box P3)
- FERMT1 (FERM domain containing kindlin 1)
- SAMD9 (sterile alpha motif domain containing 9)
- CCR4 (C-C motif chemokine receptor 4)
- OGA (O-GlcNAcase)
- FCN2 (ficolin 2)
- STAT3 (signal transducer and activator of transcription 3)
- CYBB (cytochrome b-245 beta chain)
- NCF2 (neutrophil cytosolic factor 2)
- HSPD1 (heat shock protein family D (Hsp60) member 1)
- DEFB1 (defensin beta 1)
- ITGB2 (integrin subunit beta 2)
- B4GALT7 (beta-1,4-galactosyltransferase 7)
- MPO (myeloperoxidase)
- SMC3 (structural maintenance of chromosomes 3)
- MMP8 (matrix metallopeptidase 8)
- OPN1MW (opsin 1, medium wave sensitive)
- PTGS2 (prostaglandin-endoperoxide synthase 2)
- SLC2A1 (solute carrier family 2 member 1)
- TSC2 (TSC complex subunit 2)
- CXCL9 (C-X-C motif chemokine ligand 9)
- SPIB (Spi-B transcription factor)
- IL1A (interleukin 1 alpha)
- ESR1 (estrogen receptor 1)
- WNK1 (WNK lysine deficient protein kinase 1)
- CST3 (cystatin C)
- GOLGB1 (golgin B1)
- CCR6 (C-C motif chemokine receptor 6)
- PLG (plasminogen)
- CRCT1 (cysteine rich C-terminal 1)
- CSF1 (colony stimulating factor 1)
- LYST (lysosomal trafficking regulator)
- DEFB103A (defensin beta 103A)
- CGA (glycoprotein hormones, alpha polypeptide)
- TNF (tumor necrosis factor)
- ADAM8 (ADAM metallopeptidase domain 8)
- CCL2 (C-C motif chemokine ligand 2)
- NLRP2 (NLR family pyrin domain containing 2)
- LYZ (lysozyme)
- ACACA (acetyl-CoA carboxylase alpha)
- IL34 (interleukin 34)
- CYBA (cytochrome b-245 alpha chain)
- MMP1 (matrix metallopeptidase 1)
- DEFB103B (defensin beta 103B)
- TLR4 (toll like receptor 4)
- AHR (aryl hydrocarbon receptor)
- LRIT1 (leucine rich repeat, Ig-like and transmembrane domains 1)
- LTA (lymphotoxin alpha)
- AMTN (amelotin)
- TCIRG1 (T cell immune regulator 1, ATPase H+ transporting V0 subunit a3)
- HGF (hepatocyte growth factor)
- PROS1 (protein S)
- OPN1MW2 (opsin 1, medium wave sensitive 2)
- S100A12 (S100 calcium binding protein A12)
- MNAT1 (MNAT1 component of CDK activating kinase)
- CDK5R1 (cyclin dependent kinase 5 regulatory subunit 1)
- AGTR1 (angiotensin II receptor type 1)
- NT5C2 (5'-nucleotidase, cytosolic II)
- BHLHE40 (basic helix-loop-helix family member e40)
- CASP1 (caspase 1)
- IL4 (interleukin 4)
- CYBC1 (cytochrome b-245 chaperone 1)
- GORASP1 (golgi reassembly stacking protein 1)

Gene set: Gingivitis
Link: https://www.disgenet.org/browser/0/1/0/C0017574
